Organism: Homo sapiens
Source: Harmonizome dataset GO Cellular Component Annotations 2015
Set type: cellular component

Genes (13):
PPIH, TXNL4A, PRPF3, LSM6, PRPF31, LSM8, PRPF6, CD2BP2, SNRPE, TXNL4B, SART1, SART3, PRPF4

Gene set: u4/u6 x u5 tri-snrnp complex
A ribonucleoprotein complex formed by the association of the U4/U6 and U5 small nuclear ribonucleoproteins. (Gene Ontology, GO_0046540)
Link: http://amigo.geneontology.org/amigo/term/GO:0046540
